Gene set: dorsomedial tegmental nucleus
Species: Mus musculus (genes given as human orthologs)
Database: Harmonizome dataset Allen Brain Atlas Adult Mouse Brain Tissue Gene Expression Profiles
Set type: tissue
Association: gene-tissue associations by differential expression of gene across tissues
Measurement: gene expression by in situ hybridization

High expression (336):
TSC1 TFF3 PLOD2 RNF111 RLN3 RPGRIP1L PGM3 FGFR4 C1QB SNRPD3 KRT16 CORIN ASB1 WEE1 RIPK1 CA13 FNDC8 CCDC121 ZNF275 SGO1 FAM124B HAPLN2 GLB1 MID1 CLEC12B
KIF26A SLC23A3 ATAD3A TONSL ATP8B1 USP39 SAR1B SMARCA5 OR2T8 ZSCAN29 MYRF OR1N2 ARV1 CHFR OR56A3 ATG2B MRPL35 LOC730159 GALNTL5 LIPT2 XPO6 PDGFRL ODF4 CRIP3 HSPA4L
UCHL3 LRRC69 EFCAB11 RPE65 DHX36 BCL9 RNF14 NSRP1 TMEM127 HPF1 HEXD PGGHG VEGFD BBS5 PEPD NACC1 GPHN ISCA2 TMEM165 COA4 LNPK NBAS SLC17A8 TRIM7 PLAC8
CSGALNACT2 TBXAS1 UGT8 TMEM192 DCTN4 CAPZA3 OTOR ASPA SLC22A3 DBH CRPPA MAGEE1 TMEM61 SCRIB PLIN3 GRK2 EPG5 SLC6A2 SLC7A13 C1QTNF7 USP20 RIPK2 ASF1A COG5 TPCN2
SPX CRYBG2 TSHR USP19 IFNLR1 P4HTM ARMCX6 SPOCK2 SLC25A10 ART3 GDAP1L1 ORAI1 COPB2 TRIM66 FGD5 DGUOK ITPK1 DUS2 NFS1 RIGI SERPINB7 DAND5 BICD1 ARRDC5 MAP1S
FN3K NMB FABP1 TLL1 SDAD1 TMTC3 OPTN ZNF276 HSPH1 SRFBP1 PGGT1B TPH2 NTRK1 RBM28 CHRAC1 GP1BB SRPX LAT DDX3X AGPAT3 GP2 SEC24A LIN52 DECR2 KPNB1
ARHGEF15 PTPN7 NMRAL1 MAP4K2 IFT43 NR1H4 NUDT21 RNF222 RNF103 PRSS56 CLCN7 PFKFB2 NBEAL2 AARD PAFAH1B3 PKD2L1 PCDHB11 POLH GABPA FAM162A FAN1 OSGIN2 RSPH14 RAB30 SPG7
DNAH14 GATA5 AMTN ZNF112 TANGO6 ZNF692 RNF166 SUPT16H AP3M1 DNAJB8 FAM78B C14orf119 LBR GUCY2F CRAT ZFX ALOX5 CHCHD1 IGSF23 GTF2A1L IMPG1 ZNF622 CGREF1 UBL3 SPRY3
USP49 FIBIN RPL24 EGFLAM SDHAF3 TFAM STX16 TMPRSS12 NUDT16L1 MITD1 NSUN4 WDR64 IFT70B KRT82 GLRA2 SEMA4C PHYKPL PRKDC DESI2 TADA2B CMA1 SNX30 GLTPD2 PBLD CLEC5A
TBC1D8B GSTM1 TMED10 PLD4 ERC1 CASTOR2 CIAO2A RAP1GAP AGRN TGFBR1 DEPP1 PSMG2 MYOM3 TJAP1 PRODH2 SNAP29 MAST2 JAM3 ERMP1 ZNF628 SPAG4 SYCP2 GK5 ITPKC GPR37
SACK1D KLHL29 MAPK15 CD83 SYT6 WRAP53 LRRC46 TAOK3 PGAM1 DCTN3 CLPX MTF2 ZNF142 BRCA2 NOL7 CDC50B PGCKA1 NUDT22 OMD TNFSF13 FAU POLR3K TSPAN32 VGF GALM
THEM4 LGR4 NEURL2 CASP9 C6orf118 SLC36A4 SPATA33 VSX2 KPNA1 TNKS UCN NIPSNAP2 ZEB1 EIF5A PSME3 LRFN3 LRFN5 MKKS BLTP2 SPTSSA ACY3 NDE1 IGDCC3 ADIPOR2 CYS1
FOXF1 ELF2 CD82 YARS1 KCNH8 CEPT1 KIAA0930 ISM1 TSGA10 CYYR1 HOXC5 TMEM41B ALDH1A3 PLOD1 SNX32 TAB3 BLOC1S1 MTRFR SLC35G2 CNDP1 GALNT2 NPC1 ANAPC5 SPATC1L RXRG
MOBP ASB14 MAPK8IP1 MKRN3 ZNF408 SLC16A9 NFRKB EMX2 CPAP LRIT2 GRK4

Low expression (248):
EIF4EBP2, DCTPP1, SERPINB9, IL36B, SYNGR4, PLEKHF1, IL18, HAUS7, FBXO47, NSMCE4A, COL7A1, CIMIP5, ZNF467, ZPLD1, OR1I1, ZBTB37, CLBA1, ETFBKMT, KRT15, SLC44A4, DERL2, ITGB3BP, SCGB1A1, RGS20, SH3BP2,
TMEM202, SPATA2L, ZNF14, HYCC1, ZCCHC24, CXCL17, CAV3, POPDC1, HORMAD2, FMO2, SGCE, ZDHHC6, PRDX6, CNKSR1, MCOLN2, LUM, HBEGF, PKN2, ERO1B, MTX1, DHX33, MED25, PLSCR1, CALML4, GDPGP1,
PDE6A, MFAP5, TBC1D10A, SERINC4, TBX10, ARHGEF26, TM9SF1, PARP9, DLX4, ADGRF4, BHLHA9, SLC15A2, ANPEP, THEM5, CFAP96, C11orf68, UBE2W, TLCD4, OR10A2, PSMB8, SLC39A8, FAM20A, COL23A1, HPD, TEP1,
TKTL2, TXNL4B, HAUS1, TIPE1, TINAGL1, OXGR1, RPL37, APOBEC3B, GARIN5B, POLR2H, SPMIP10, GFY, NRROS, ANKRD22, TMEM267, ATP4B, RCN3, SMIM24, SLC30A8, EXOC3L2, INSM1, TRIB1, SP110, XRCC4, OSMR,
SLC23A1, ZNF613, LOC728763, IL17RA, SLC9A3, G6PC2, LRRK2, MTG2, TMEM114, TMEM121B, CIB4, JUND, MFAP2, MAFB, IL17RD, CCDC154, ASRGL1, FAM131A, NQO1, CASP3, OVCA2, PRSS46P, NAT14, ITGA8, KMO,
FNDC7, MARK3, ANKRD23, ACE2, PHF21A, DMRT1, XPA, SLC17A7, MPZL2, FRZB, YAE1, ICAM5, SOST, LY6G6D, TUBAL3, KRT1, CSAD, AXIN2, SERPINB2, PWP1, TRIM45, RPL27, CORO1A, AADACL4, GUCD1,
CBX2, PCDHGB2, KCNK5, LCN8, KY, GFI1, NEMP1, APOF, CRB2, THAP11, ARHGAP30, DHX32, ADAMTS13, TMEM196, CBLN1, HOXC10, LOC728637, SSTR4, TRH, STRC, MESP1, TMEM37, MISP, ZSCAN5B, TNFRSF1A,
PLA2G3, FBXO6, ITIH1, GLP2R, LCA5L, EEF2KMT, VSIG4, C19orf25, TNIK, IQGAP2, IL25, C1QTNF3, PIK3R6, ARL13B, EYA1, TXN2, CCDC175, IL31RA, SLC35D3, KCTD13, NINJ2, MS4A3, ITPKA, SAXO2, CIZ1,
LRG1, KLF15, CBX4, DDR2, ERLEC1, AQP2, ROBO2, TEX55, HRH3, SLC36A3, AIF1, LRFN4, MSC, DNAJC28, DNAJC3, FHAD1, SLAMF6, CCNT2, PLA2G15, KRCC1, EBNA1BP2, LSM2, TTC8, TEKT3, CDCA5,
POLR3H, RBM20, ITGB1BP2, HEYL, TRAM1, SLC7A11, YIPF7, CCDC73, MORN5, RPTN, CD28, ZNF507, KLRG2, FBP1, DYDC1, PAH, WFDC9, CD6, ANO9, TICAM1, ATAD2, PCDHGB6, TOMM40
